# developmental and epileptic encephalopathy 109

Organism: Xenopus tropicalis
Source: Alliance of Genome Resources disease annotations
Evidence codes: IEA electronic annotation

A developmental and epileptic encephalopathy characterized by onset of various types of seizures in the first months or years of life that has material basis in heterozygous mutation in the FZR1 gene on chromosome 19p13.

Associated genes (1):
- fzr1 (fizzy/cell division cycle 20 related 1): implicated via orthology, IEA based on FZR1 (Hsa), fzr (Dme)

Identifier: DOID:0070378
Synonyms: DEE109; FZR1-RELATED CONDITION
Parent terms: is a autosomal dominant disease; is a developmental and epileptic encephalopathy
